Curated Gene Ontology annotations of one organism
Evidence codes: IPI physical interaction

protein binding (molecular function, GO:0005515)
- N (Nucleoprotein): enables, IPI with UniProtKB:P02543 PMID:25533531

Organism: Porcine transmissible gastroenteritis coronavirus strain FS772/70
